Organism: Homo sapiens
Source: Enrichr library Rummagene signatures
Set type: gene sets mined from supplementary tables of open-access papers
Resource: https://rummagene.com/

Labelled down (744):
A1BG, ABCA1, ABCA3, ABCB5, ABCB8, ABCC5, ABCD1, ABHD16A, ABI2, ABO, ACMSD, ACSF3, ACSS1, ACTG1, ADAM19, ADAMTS15, ADAMTS16, ADARB2, ADCY10, ADGRG6, ADGRL3, ADGRV1, ADORA2A, AGAP1, AGBL4,
AIFM1, AK4, AK4P3, AKAP13, ALDH1A3, ALG1, ALG13, ALG1L2, ALOX12B, ALPL, ANKRA2, ANKRD13D, ANXA8, ANXA8L1, AP3B2, API5, APOE, APOO, APP, AREG, ARHGAP44, ARHGEF28, ARID1A, ARIH2, ASAH1,
ASB6, ASH1L, ASTN2, ATAD2B, ATG13, ATL2, ATP11A, ATP13A5, ATP5MC2, ATP6AP1, ATR, BABAM2, BAIAP2, BASP1, BBX, BCL2L11, BCL2L13, BCOR, BDNF, BICRA, BIRC6, BLOC1S3, BMP1, BMP7, BOK,
BORCS8, BORCS8-MEF2B, BPHL, BTF3, BTRC, CACNA1G, CACNB2, CAMTA2, CAPN7, CARD19, CARNMT1, CASK, CASTOR2, CASTOR3P, CASZ1, CATSPERT, CCDC106, CCDC120, CCDC134, CCL15, CCL23, CCNB3, CCNT2, CCT5, CD38,
CD79A, CDC42BPA, CDC42EP3, CDC50A, CDH4, CDK6, CDPF1, CDYL, CEBPZ, CEL, CELF1, CENPM, CEP170, CFAP44, CFAP47, CFL2, CFLAR, CFTR, CHFR, CHRNA4, CHUK, CIAO3, CIB2, CLCA4, CLDN11,
CLIC5, CLXN, CNN2, CNOT1, CNOT2, CNTF, CNTROB, COL1A1, COL26A1, COL4A3, COL9A3, COPS7B, COPS8, CPEB1, CRAT, CRNN, CROCC, CROT, CTDSP2, CTIF, CTPS2, CTSD, CWF19L1, CYP11A1, CYP1B1,
CYTH2, DAW1, DBNDD2, DCAF11, DCAF6, DCAF8, DCLK1, DCST1, DDX3X, DENND1A, DGAT2, DGKH, DHFR, DHFR2, DHRS4, DHRS4L1, DHRS4L2, DIRAS1, DLC1, DLGAP4, DNPEP, DPP4, DRC4, DSCAM, DXO,
DYNLL1, EDEM2, EFCAB3, EGFLAM, EHBP1, EIF1AX, EIF1AY, EIF4E2, ELAVL2, ELFN2, ELOA, ELOVL2, EMC10, EMILIN1, EMX2, ENOX1, ENTPD3, EPDR1, EPHB2, EPSTI1, ERBB4, ERBIN, ERC1, ERC2, ERG,
ERI3, ESAM, EXOC3L4, EXT1, EZH2, F11R, FAM114A1, FAM151B, FAM169A, FAM25A, FAM25C, FAM25G, FAM53B, FANK1, FAS, FBLN1, FBLN2, FBXO31, FDPS, FEM1A, FERD3L, FETUB, FGD5, FHIP1A, FIBCD1,
FMNL1, FMR1, FOXD1, FOXM1, FUT1, G0S2, G6PC3, GALNS, GALNT10, GAS6, GBP5, GCFC2, GCSH, GFPT1, GHRL, GLIS3, GLYCTK, GNA12, GNAS, GOLGB1, GPATCH2, GPC5, GPKOW, GPR107, GPR132,
GPRIN2, GRID1, GRIN1, GRIP1, GRK3, GRM8, GSTM3, H2AZ2, HAND2, HARBI1, HDAC9, HDGFL1, HDHD5, HEXIM1, HHATL, HIC1, HIRA, HM13, HMG20A, HNRNPU, HOXA1, HOXA11, HOXA5, HOXA7, HOXB13,
HOXB3, HOXB5, HOXB6, HOXC10, HOXC4, HOXC6, HOXD10, HOXD13, HOXD4, HRG, HSD11B1, HSD17B14, HSDL1, HSP90B1, HSP90B2P, ICA1, IFITM2, IFITM3, IFNG, IGF2BP3, IGLL1, IGLL5, IL10RA, IL1R2, IL1RAP,
IL21R, INPP4B, INSL3, IPPK, IQGAP2, IQSEC3, ISM1, JAK2, JMJD1C, KBTBD4, KCNAB1, KCNG1, KCNIP2, KCNJ14, KCNQ1, KDELR2, KDM4A, KHK, KIAA0825, KIAA0930, KIAA1671, KIAA1755, KIF20B, KIF21B, KLC3,
KLHL6, KTI12, LAIR1, LAIR2, LBX2, LCN6, LDLRAD4, LEPR, LHFPL3, LIN7C, LIX1L, LMTK1, LPP, LPXN, LRBA, LRP8, LRRC8B, LRRC8C, LRRN2, LSS, MAFG, MAGI2, MAGI3, MAGIX, MAP3K14,
MATN1, MAZ, MCF2L, MCTP1, MECOM, MED27, MEF2B, MEI1, MELTF, MID1IP1, MIEN1, MINDY4, MMP23B, MMP25, MMS22L, MOB2, MOBP, MOGAT1, MORF4L2, MPC2, MPHOSPH8, MRPL19, MRPL48, MRPS9, MSC,
MSH3, MTHFD2, MTMR7, MTURN, MYCBP, MYCBP2, MYCL, MYCLP1, MYL9, MYO1E, N4BP2L2, NAALADL2, NAT8, NAT8B, NAV1, NAV2, NCBP1, NCBP2, NCBP2L, NCR1, NEBL, NECAP1, NEK11, NEK7, NES,
NFAT5, NHERF4, NKX2-1, NLRP9, NME7, NMRK1, NOVA1, NOX4, NR2C2, NR2F1, NR6A1, NRCAM, NREP, NRIP1, NT5C, NT5DC1, NUDT16, NUMA1, NUP98, NVL, NXF2, NXF2B, OIP5, OPCML, OPN1LW,
OPN1MW, OPN1MW2, OPN1MW3, OSTF1, OTP, PANK2, PARD3, PARD3B, PARD6G, PARM1, PBX3, PCBD2, PCDH17, PCDH7, PCDH9, PCDHB14, PCDHB2, PCGF1, PCOLCE, PCYT1B, PDE11A, PDE6B, PDIK1L, PDLIM2, PDPK1,
PDPK2P, PEA15, PEX11B, PGAP2, PGC, PGR, PHC1, PHF1, PHYHIPL, PIEZO1, PLAGL1, PLCE1, PLEC, PLEK, PLEKHA4, PLOD2, PLP1, PLP2, PLPP3, PLXNA4, PLXNB3, PODN, POLA1, POP4, POU5F1,
POU5F1B, PPARA, PPARD, PPP1R15B, PPP1R3F, PPP1R9A, PPP2R2D, PPP2R5E, PPP3CC, PPP5C, PRAF2, PRKAB2, PRKCQ, PRKRA, PRKX, PRKY, PRPF31, PRR29, PRRC2B, PRRC2C, PRRT2, PRSS1, PRSS2, PRSS3, PRSS3P2,
PSD4, PSMD13, PTDSS2, PTGES2, PTN, PTP4A2, PTPRN2, PTPRT, PUDP, PUM2, QSOX1, QTMAN, RAB11FIP2, RAB3B, RAB5A, RABL3, RAD51, RAE1, RAI2, RALGAPA1, RANBP2, RAP2B, RAPGEF3, RARA, RB1,
RB1CC1, RBKS, RBM25, RBM33, RBM39, RBM5, RCBTB2, RFX3, RFX5, RFXANK, RGL2, RHBDL2, RIMBP2, RIPK2, RIPPLY2, RNF144A, RNF186, RNF207, RNFT1, RNLS, ROGDI, ROS1, RPA1, RPL14, RPS7,
RRAGC, RREB1, RSBN1L, RUNDC3A, SAT2, SCARF1, SCCPDH, SCIN, SDK2, SEL1L3, SEMA3F, SEMA5A, SEMA6A, SERINC5, SERPINB9, SESN1, SET, SETSIP, SEZ6L, SFI1, SFPQ, SFXN5, SH3BP5, SH3TC2, SHANK2,
SHBG, SHROOM1, SHROOM3, SIX3, SLC15A1, SLC16A1, SLC1A7, SLC24A2, SLC29A2, SLC32A1, SLC41A1, SLC44A3, SLC4A3, SLC5A10, SLC7A13, SLIT3, SMARCA5, SMG5, SNAP25, SNAP47, SNCA, SNRPB2, SNX14, SNX20, SNX5,
SOHLH1, SOX17, SPATA32, SPIN1, SPTLC1, SREBF2, SRRT, SSBP1, SSX1, SSX2, SSX2B, SSX3, SSX4, SSX4B, SSX5, SSX6P, SSX7, SSX8P, SSX9P, ST3GAL3, ST6GALNAC2, ST7, ST8SIA4, STAG1, STARD4,
SUSD3, SYN2, SYS1, SYT15, SYT15B, SYT2, SZT2, TAL1, TANC1, TANGO2, TAX1BP1, TBC1D8, TCERG1L, TCF7, TEF, TENM4, TEPSIN, TFAP2A, TFDP1, TFDP3, TFE3, TGIF2, TIAM1, TIMMDC1, TLN2,
TLR4, TMEM131, TMEM18, TMEM248, TMEM39B, TMEM59, TMPRSS3, TMPRSS4, TNFRSF13C, TONSL, TOR1AIP2, TP53TG5, TP73, TPM4, TRAPPC1, TRHDE, TRIM3, TRIM39, TRIM54, TRPA1, TRPC5, TRPV2, TSC1, TSC22D2, TSHZ2,
TSNAX, TSSK4, TSTD1, TTC21B, TTC9, TTN, TXNDC12, UBE2L3, UBE2L5, UBE2Q1, UBFD1, UBXN10, UBXN6, UGGT1, UGT1A10, UGT1A3, UGT1A4, UGT1A5, UGT1A6, UGT1A7, UGT1A8, UGT1A9, UNC45A, UNK, UPB1,
URB1, USP54, UTP15, VPS13A, VWA8, WAC, WARS2, WASH2P, WASH3P, WASH4P, WASH6P, WASHC1, WBP2NL, WDFY2, WDFY3, WDR11, WDR45, WEE2, WFIKKN2, WFS1, WHR1, WNK3, WT1, XKR6, ZBTB10,
ZBTB17, ZBTB20, ZBTB46, ZDHHC4, ZEB2, ZFHX2, ZFP91, ZMYM6, ZNF282, ZNF287, ZNF335, ZNF473, ZNF518A, ZNF521, ZNF608, ZNF710, ZNF804A, ZNF821, ZNRF1

Set: PMC3412851-pone.0042377.s001.xls-119T Vs 119N down-Unnamed 22
Study: PMC3412851
